Gene list: CNTN1
Organism: Homo sapiens
Source: Harmonizome dataset MSigDB Cancer Gene Co-expression Modules
Set type: co-expressed gene
Association: gene-gene associations by co-expression of genes across collections of microarray samples
Measurement: gene expression by microarray or RNA-seq
contactin 1. The protein encoded by this gene is a member of the immunoglobulin superfamily. It is a glycosylphosphatidylinositol (GPI)-anchored neuronal membrane protein that functions as a cell adhesion molecule. It may play a role in the formation of axon connections in the developing nervous system. Multiple alternatively spliced transcript variants encoding different isoforms have been found for this gene. [provided by RefSeq, Dec 2011] (NCBI Entrez Gene Database, 1272)
Link: http://www.broadinstitute.org/gsea/msigdb/cards/MORF_CNTN1

Genes (106):
ACR ADAM15 ADAMTSL2 ADSL AGER AMELX ANKRD12 APOBEC3C ARAF ARHGEF1 ARSL ARVCF B4GALT3 CAMK2B CASP2 CELA2A CNOT4 CNP CNPPD1 CNTN1 CRYBA4 DGCR11 DRG2 EFNA3 EML3
ENTREP3 FKBP15 FZR1 GHITM GLP1R GPA33 GPR161 GPR35 GPRIN2 GRK2 GSK3A GTF2F1 H6PD HSF4 HTR2A IFT140 IGHMBP2 IGSF9B IKBKG INPP5K ITGA10 ITGAD KAT7 KCNH2 KHNYN
KIF1C KIF21B LMTK2 LSM12 LYZL6 M6PR MGAT1 MMP25 MPP2 MVK NDST1 NHERF2 NUDT3 ODF1 ORC1 P2RY11 PAIP2B PAX8 PCBP3 PDPK1 PFDN1 PFKFB2 PITPNM1 PKMYT1 PLEKHG3
PNMT PRKCSH PRPH PSD4 PTGER3 PTPN9 RAP1GAP2 RBM8A RPA2 RXRB SIK3 SLC12A4 SLC22A24 TAFAZZIN TCOF1 TGFB1 TMEM94 TNK2 TPMT TRA2A TSPO2 TUB UBE3B USP11 USP19
VAMP1 XRCC2 ZBED1 ZFPL1 ZKSCAN3 ZNF337
